Organism: Homo sapiens
Source: Enrichr library Rummagene kinases
Set type: gene sets mined from supplementary tables of open-access papers
Resource: https://rummagene.com/

Genes (820):
PIGP, FASN, NADK, APPL1, TEF, ADCY3, GUCY2C, SULT1C3, CHD3, LEO1, ACO2, ARPIN, ME2, IQCE, TSC2, DLG5, KPNB1, SNX6, HDAC4, DUSP3, SLC10A1, SPTLC3, DPP4, PLBD1, TLR5,
HPS6, MYO7B, AMIGO1, CUL7, OPLAH, TOMM40L, LTO1, MTARC1, MYO1A, ATXN7L3, NEURL1B, PSMC1, MMP24, FNTA, TMEM102, LENG9, FTH1, SMIM5, NOMO3, POC1B-GALNT4, HYLS1, ZNF654, ATP8B2, KMT2D, RXRA,
PTPRB, UGT1A8, TLN1, SKI, KRCC1, CAD, COG8, BAHCC1, AGGF1, ZFYVE9, PLCL2, LZIC, ZNF45, DTX4, PDXK, SLC9A8, ANKRD52, PLXNA1, APOL2, PIEZO1, INTS8, XYLT1, ZFP3, CHRNA10, TBC1D16,
ZNF670, NBEAL1, C2CD2, FAM217B, PTGER4, NOMO2, ENTPD5, USP54, IRAK4, TMEM250, ELFN2, LRRK1, TET3, ATG5, HELZ2, ZSCAN30, AVIL, ZZEF1, ZFP62, CIC, ABCB11, TRIM44, KIFC3, SCRN1, GNA11,
PTK2B, CUL3, OSBPL5, PNPO, GCNT4, B3GALT5, GPM6B, TMCO4, F8, MTOR, CAP1, NUAK1, MIS12, GPR153, HTR2B, APBA1, RNF170, KBTBD4, RALB, DISP1, CRYBG3, PDPK1, MYO18A, C2CD4D, APOL3,
CCNG1, SZT2, DCTN1, BSCL2, APOL4, VSIG10, ZNF646, ACOT11, SYT5, NF2, LSS, CYP26B1, RIC8A, CCDC121, SLC9A3, CLMN, STAB2, PRR12, UNC5B, TSPAN17, INTS13, TMEM184C, CEP170B, MYOM3, GRAMD4,
SLC26A3, SLFN5, DPH3, TMEM94, SPEN, RIOK2, PLK1, ERICH5, MIEF1, MTRF1L, MINK1, PSD4, TBC1D13, MYO5B, TECPR1, ZBTB7B, NCAPD2, DRC3, FABP2, NIPAL2, KLHL31, STRADB, LRRC71, CMTM4, BCDIN3D,
VAC14, RB1CC1, SELENOP, DIPK1A, PTER, OPA3, HBS1L, DIDO1, SULT1C4, LLGL1, COL5A3, TCHP, CAPN15, FAM53B, UGT2B10, CCDC85C, LRP5, PARP1, HIPK2, EGLN1, FOLH1, KHNYN, CYB561D1, TTC27, EPHA10,
TEP1, GPR17, PRDM16, AP4S1, PLAC9, MMAA, MRPS33, USO1, PGPEP1, RNF31, CALML4, H6PD, ZC3H15, CCDC142, MED22, TXNIP, CFI, PRRC2B, BRPF3, BLTP2, UGT2B15, NCOA5, TXLNG, CSMD2, FAN1,
CEP192, ZNF880, LYRM1, RNF20, DHRS7, MAN2B1, MPIG6B, RSKR, UGT2B28, TONSL, EEF1A1, NIBAN1, ZBTB39, KLHL36, BOP1, CCDC17, DNMT3A, ZNF274, ESCO2, AMFR, SMG6, AGMAT, ZC3H4, PEX12, RAB8A,
POF1B, CCT6A, SIX5, TDRD7, MYH7, CTIF, DISP2, SPTB, MTF1, INTS1, MTRES1, MTREX, MTHFR, HENMT1, SNX2, ATRN, DHFR2, ZMYND15, SLC11A2, CCDC9B, GAB2, RNF213, EDC4, TLN2, CSDE1,
MTCL1, RNF40, FZD7, UBN1, KREMEN1, FBXO9, PSKH1, KRT15, PFKFB4, TUBAL3, MAB21L3, NATD1, TRIP11, CLCN2, CUL5, ACOX2, LCMT2, CES2, UGT2B4, CHDH, ANKZF1, ENPP3, FYCO1, LYZ, FBH1,
ZFTA, SEC24C, MTCL2, VTA1, PLEKHA6, MTARC2, SAMD9L, ANKS6, CARD6, TFDP2, SRF, TOM1L2, DAB2IP, PRKCZ, P2RY2, MCM3AP, GNPAT, FAM168B, ZNF770, LAMA1, VWA5A, RTL6, CYP2F2P, SMIM30, PM20D2,
ADCY6, ZKSCAN5, SRXN1, CYTH3, METTL13, LPIN3, ALDOB, ATP13A2, FGFR3, UNC119B, LASP1, FBXW12, SMAP1, UCK2, WSCD1, PPCS, AGO2, UVSSA, UBR4, RASSF6, DYNLL1, STEAP1, ZBTB14, SACK1E, SLC35E2A,
ENKUR, MAPKAPK3, CNOT7, NDST1, ATPAF1, ANKFY1, CLRN3, ZBTB42, MBNL3, MASP2, ZNF740, CSPG4, SLC25A34, RAD50, SLC46A1, MFNG, TOPBP1, MAT2A, NSD1, KIF21B, MFAP4, GNA12, UGT2B11, PTPN3, GIGYF1,
ACSS1, SAP30L, SOWAHB, VPS51, NIPAL3, DERA, TTC7A, TMEM117, KCNC3, RECQL5, KDM4B, MCF2L, RASSF10, OXSM, FBXL19, CD36, LUZP1, GPRIN1, SCRN3, TAOK2, SYTL5, GAS2L1, TOPORS, LIMS2, CPQ,
KCNAB2, PEAK1, VNN1, PHRF1, ACACA, POLG, TSR1, ERMAP, USP22, ASF1A, ABCB10, RGP1, SACK1G, CTDSP2, SMG5, BEST1, ABCA2, FUT8, CCT5, ALG12, DNAAF5, FOCAD, SMCR8, POFUT1, UGT1A7,
KAT14, SGSM1, TMEM229B, ENTPD6, OLA1, ZC3H7B, EGFR, MYRF, FADD, CCT2, MFAP3, PLEKHA7, NAT1, RIMKLA, KNOP1, TNNI1, BCL2L14, ARRDC4, SPTBN5, NOP9, HSPA8, ANO4, NAT2, REG1B, SH3BP5L,
BECN1, AFG1L, POMT2, DGKD, ACVRL1, CDC42BPB, UGT1A9, GATM, ABITRAM, LXN, ALAD, PDPK2P, HTT, INTS3, COPS4, MYH14, MYBPC1, TFCP2L1, POMGNT1, RBBP9, ZNF512B, CASP8AP2, SNX19, AFG3L2, PCSK7,
TMCC1, DGKQ, SGPP2, SLFN12, POT1, NOMO1, YEATS2, EEF1A1P5, ZNF605, ATL1, UGT2B7, RBMX, DHX32, APOL1, GALNT10, PITPNM1, PPP1R10, IGF1R, GLE1, TNRC18, TANC2, NTN1, PITPNM3, ZSWIM3, CHURC1,
RECQL4, PSTPIP1, FASTKD5, SNX7, SPTBN2, BCR, TFIP11, RPS6KA4, TRPV1, INKA2, CEBPZ, EIF5, VDAC3, CASP5, AIMP2, PACS2, ACACB, THRB, FRK, MAMDC4, WASF2, RFX5, PLCXD2, ST3GAL1, SLC2A2,
GPATCH11, DNAH1, SYNPO, TRIM17, SLC22A13, PSMD7, SLC22A23, KATNIP, SCARF1, ATXN1L, TMEM171, LZTR1, SNX8, NISCH, DHFR, SLFN12L, TBC1D14, MOCS2, SOS2, BCL2L15, SLC35E2B, KLF13, RAB11FIP3, SCAMP5, ITPR3,
NT5E, ZSWIM8, TRIM65, MLEC, TRIM66, SERPINB3, IFTAP, LARGE1, GPAA1, DAGLA, SAMD12, CYP2F1, VARS2, SRCAP, MYH15, PCSK6, PRLR, ITPRIPL2, IKBKG, EEF1B2, STK35, PPP1R3D, OMA1, DPH3P1, STARD7,
DNAJC5, IRAK1, FSCN2, HIF1AN, FMO4, SEC11C, CBX6, MYOM1, BCL9L, UNC13B, ABHD6, CNIH4, WDR81, LRRCC1, NEURL4, AADAC, ZNF24, ANKEF1, ANKRD11, UGT2B17, SERPINB4, CDC42BPG, PPP1R9A, EXTL3, ARAP1,
CCDC25, LTK, ABR, HOMEZ, NR1I2, TUBA1B, DNASE1, TSTD2, LETM1, SGSM2, PDZD2, FKTN, NUTM1, ARHGEF37, RAP1GAP2, GCN1, UGT1A10, ADAMTSL4, GDI2, AGPAT3, WDR5, AGRN, PEX1, ZNF488, ZC3H14,
KIAA1549L, ELP1, IQCN, LIMD1, THRA, WASHC5, SENP8, CD99L2, SBF1, TIMM21, SLC45A3, RAB11FIP4, ZCRB1, NPR2, KDM1B, FAM53C, EIF3L, TXNDC5, MAPKBP1, RBL2, MLLT6, DENND1C, LMTK1, LRRC20, AFAP1L2,
IFNE, DNAJC14, RCOR2, MUC3B, HERC2, ZXDC, NCOR2, MUC6, TNFSF10, SOCS7, NKAPD1, FOLH1B, PPP4R3B, REG1A, JRK, HECTD3, SACK1F, DNAH3, BPHL, DGCR8, PAIP2, CERK, MEGF8, NACC2, ALG11,
MAST2, TMPRSS6, MAN2A2, CCN4, CUL9, SLC24A1, PLEC, OAT, ZBTB47, ARHGEF11, MLXIP, PUS3, SDC3, EBAG9, HCN4, PSEN1, ZNF710, ACOT13, EPHB6, LYRM7, FHIP2B, CMTR2, SGK1, MYH7B, MDN1,
SYT7, PCM1, STAG3, ICE1, RDH13, MTIF2, MEP1A, AGAP1, PPP1R12B, VPS13D, PLA2G4F, NLRX1, BTBD9, BRF2, MGAT3, IPO5, ZNF112, PINK1, FAM151A, GPAM, EHMT2, PRX, DENND11, GAB4, PNRC2,
CCT4, ZNF334, RNF123, SMG8, ZFP41, DNAJC13, SLC3A1, MATN2, SMIM31, ZNF180, KIAA0513, ETFRF1, WWC1, ODC1, TRIM40, ADCY9, SCYL3, TNFSF15, ABCA3, PPFIA4, MICAL2, PCNX3, NIPAL1, DARS1, IL18BP,
SH3PXD2A, PIP4K2B, CYP2R1, SACK1B, MAVS, KCTD20, RIOX2, CASZ1, TRANK1, TRAF3, ABCD1, ASB13, POLRMT, ZDHHC14, HACD3, LZTS3, FILIP1L, POLR2A, POLE, CLP1, CFAP410, GALNT4, PLEKHH1, ARHGAP35, PI4KA,
PEX11A, PCF11, ACY1, ZHX3, FBXO41, GRK6, VSNL1, ZBTB40, KIAA1143, MT2A, FERMT1, CCL28, TSLIG3A, KIF13B, KSR1, DGKZ, THNSL1, FHOD1, PKD1, TLR3, ZMYND11, MT1X, ZBTB37, PPP1R9B, STEAP1B,
CP, MUC3A, TRAM2, EDEM3, POP1, RAPGEF1, URB2, BTAF1, SENP3, SLC4A2, CCDC127, CASP4, PATZ1, TYRO3, COL5A2, PITPNM2, RHOBTB2, SCRIB, CCDC93, ALPK1

Gene list: PMC7553275-ppat.1008851.s008.xlsx-dwn HS Sig P Val 0 05-GeneSymbol MAP3K14
Study: PMC7553275
